# Intracranial Germinoma

Organism: Homo sapiens
Source: DisGeNET, all sources
Class: Neoplastic Process

Score below 0.1, mostly text-mined (6):
- CSF2 (colony stimulating factor 2)
- LAMC2 (laminin subunit gamma 2)
- PDCD1 (programmed cell death 1)
- CD274 (CD274 molecule)
- FOXP3 (forkhead box P3)
- ESRG (embryonic stem cell related)

UMLS: C1334240
